microRNA: rno-miR-761
Species: Rattus norvegicus
Database: miRDB v6.0
Method: targets predicted by MirTarget, scored from 50 to 100; a score above 80 is most likely real

Predicted targets, score 80 to 90 (69):
- 6430548M08Rikl (RIKEN cDNA 6430548M08 gene like)
- Aar2 (AAR2 splicing factor)
- Abcc5 (ATP binding cassette subfamily C member 5)
- Adora2a (adenosine A2a receptor)
- Afmid (arylformamidase)
- Agmo (alkylglycerol monooxygenase)
- Akr7a3 (aldo-keto reductase family 7 member A3)
- Arrdc2 (arrestin domain containing 2)
- Atp2a3 (ATPase sarcoplasmic/endoplasmic reticulum Ca2+ transporting 3)
- Baz2a (bromodomain adjacent to zinc finger domain, 2A)
- Ccr10 (C-C motif chemokine receptor 10)
- Cdip1 (cell death-inducing p53 target 1)
- Cdipt (CDP-diacylglycerol--inositol 3-phosphatidyltransferase)
- Ceacam1 (CEA cell adhesion molecule 1)
- Cpg1 (candidate plasticity gene 1)
- Dll1 (delta like canonical Notch ligand 1)
- Epn3 (epsin 3)
- Eps8l1 (EPS8 signaling adaptor L1)
- Errfi1 (ERBB receptor feedback inhibitor 1)
- Ezh1 (enhancer of zeste 1 polycomb repressive complex 2 subunit)
- Fam163b (family with sequence similarity 163, member B)
- Fcho1 (FCH and mu domain containing endocytic adaptor 1)
- Galnt7 (polypeptide N-acetylgalactosaminyltransferase 7)
- Gpihbp1 (glycosylphosphatidylinositol anchored high density lipoprotein binding protein 1)
- Gpr6 (G protein-coupled receptor 6)
- Hr (HR, lysine demethylase and nuclear receptor corepressor)
- Itpk1 (inositol-tetrakisphosphate 1-kinase)
- Lhx6 (LIM homeobox 6)
- Lrrc1 (leucine rich repeat containing 1)
- Lypla1 (lysophospholipase 1)
- Mapk8 (mitogen-activated protein kinase 8)
- Mau2 (MAU2 sister chromatid cohesion factor)
- Mink1 (misshapen-like kinase 1)
- Mturn (maturin, neural progenitor differentiation regulator homolog)
- Myo18a (myosin XVIIIa)
- Nabp2 (nucleic acid binding protein 2)
- Ndc1 (NDC1 transmembrane nucleoporin)
- Nfatc2 (nuclear factor of activated T-cells 2)
- Nherf2 (NHERF family PDZ scaffold protein 2)
- Numa1 (nuclear mitotic apparatus protein 1)
- Odf2l (outer dense fiber of sperm tails 2-like)
- P2rx6 (purinergic receptor P2X 6)
- Pcdh20 (protocadherin 20)
- Pgf (placental growth factor)
- Pik3cb (phosphatidylinositol-4,5-bisphosphate 3-kinase, catalytic subunit beta)
- Pla2g3 (phospholipase A2, group III)
- Pomk (protein-O-mannose kinase)
- Pptc7 (protein phosphatase targeting COQ7)
- Proser1 (proline and serine rich 1)
- Pter (phosphotriesterase related)
- Ptprj (protein tyrosine phosphatase, receptor type, J)
- Rasgef1c (RasGEF domain family, member 1C)
- Rcsd1 (RCSD domain containing 1)
- Rexo1 (RNA exonuclease 1 homolog)
- Rgs12 (regulator of G-protein signaling 12)
- Shtn1 (shootin 1)
- Sigmar1 (sigma non-opioid intracellular receptor 1)
- Slc12a3 (solute carrier family 12 member 3)
- Slc25a25 (solute carrier family 25 member 25)
- Slc25a26 (solute carrier family 25 member 26)
- Slc38a3 (solute carrier family 38, member 3)
- Smarcd1 (SWI/SNF related BAF chromatin remodeling complex subunit D1)
- Tbl1xr1 (TBL1X/Y related 1)
- Thy1 (Thy-1 cell surface antigen)
- Tmem41a (transmembrane protein 41a)
- Tnpo1 (transportin 1)
- Uggt1 (UDP-glucose glycoprotein glucosyltransferase 1)
- Usp20 (ubiquitin specific peptidase 20)
- Zfp609 (zinc finger protein 609)

Predicted targets, score 90 to 100 (31):
Slc8a1, Med19, Luzp1, Naa50, Sec24c, Bacc1, Tmem248, Kbtbd2, Zbtb20, Camta1, Ipo7, Nmb, Tspan11, Zbtb39, Ammecr1l, Eola1, Zfand3, Peli3, Atg4b, Sema4d, Dolpp1, Scp2d1, Naa15, Pex7, Fbln5,
Nol10, Lsm12, Umod, Cpsf4, Ccdc167, Slc20a2

Transcript models since retired from RefSeq, score 80 or more (1):
- NM_001107027
